defense response to virus (GO:0051607)
Mus musculus, miEAA, GO Annotations mature

microRNAs (1):
mmu-miR-29b-1-5p
